Organism: Drosophila melanogaster
Source: Gene Ontology annotations
Aspect: cellular component
Further genes annotated only to more specific terms: 646
Evidence codes: IEA electronic annotation

Genes annotated directly (2):
- AP-1mu (Adaptor Protein complex 1, mu subunit): located in, IEA
- Tango1 (Transport and Golgi organization 1): located in, IEA

GO term: organelle subcompartment
A compartment that consists of a lumen and an enclosing membrane, and is part of an organelle.
Identifier: GO:0031984
Synonyms: suborganelle compartment
Parent terms: is a cellular anatomical structure; part of membrane-bounded organelle; part of intracellular organelle
Child terms with annotated genes: Golgi apparatus subcompartment (125); endoplasmic reticulum subcompartment (534)
